# regulation of pH

Organism: Macaca mulatta
Source: Gene Ontology annotations
Aspect: biological process
Evidence codes: IEA electronic annotation

Any process involved in the maintenance of an internal equilibrium of hydrogen ions, thereby modulating the internal pH, within an organism or cell.

Genes annotated directly: involved in, IEA (12):
SLC9A2, PDK2, SLC9A6, SLC9A8, SLC9A3, SLC9A9, ATP6V0A4, SLC9A5, SLC9A7, SLC9A4, PDK4, SLC9A1

Further genes annotated to more specific terms (56):
TMEM87A, LACC1, GPR89A, LAMP2, ATP6V1B1, CLN3, ATP1A4, ATP6V0A2, RAB7A, ATP6AP2, RAB39A, CLN5, SLC7A11, CA2, SLC4A2, ATP6V1B2, SLC4A7, SLC4A9, SLC4A4, UBE3A, SLC4A5, LAMP1, OCA2, ROGDI, RAB20,
SLC45A2, SLC4A10, ATP6V1H, ATP6V1D, CLN6, VMA12, ADCY10, GRN, VMA22, SLC9C2, ATP6AP1, HVCN1, TM9SF4, SNAPIN, LOC719662, H9H3U7, SLC9C1, CHP1, TMEM175, TCIRG1, ATP6V0A1, RAB38, SLC4A1, TMEM9, SLC26A3,
SLC4A8, TPCN2, SLC26A6, PPT1, ATP6V0D2, CFTR

Identifier: GO:0006885
Synonyms: hydrogen ion homeostasis
Parent terms: is a monoatomic cation homeostasis; is a biological regulation
Child terms with annotated genes: pH reduction (1); regulation of intracellular pH (66)
